Organism: Homo sapiens
Source: Enrichr library Rummagene signatures
Set type: gene sets mined from supplementary tables of open-access papers
Resource: https://rummagene.com/

Labelled down (108):
- CYP1A1 (cytochrome P450 family 1 subfamily A member 1)
- CEACAM19 (CEA cell adhesion molecule 19)
- DAO (D-amino acid oxidase)
- CAMK1D (calcium/calmodulin dependent protein kinase ID)
- FGFBP1 (fibroblast growth factor binding protein 1)
- HMGCS2 (3-hydroxy-3-methylglutaryl-CoA synthase 2)
- HOXD13 (homeobox D13)
- FOXA2 (forkhead box A2)
- SLC25A34 (solute carrier family 25 member 34)
- ZPLD1 (zona pellucida like domain containing 1)
- SLC2A10 (solute carrier family 2 member 10)
- FAM171A1 (family with sequence similarity 171 member A1)
- SLC38A4 (solute carrier family 38 member 4)
- TM6SF1 (transmembrane 6 superfamily member 1)
- GGT2P (gamma-glutamyltransferase 2, pseudogene)
- NMT2 (N-myristoyltransferase 2)
- GGT3P (gamma-glutamyltransferase 3 pseudogene)
- ZNF536 (zinc finger protein 536)
- CWH43 (cell wall biogenesis 43 C-terminal homolog)
- SLC35F2 (solute carrier family 35 member F2)
- CSDC2 (cold shock domain containing C2)
- S100A1 (S100 calcium binding protein A1)
- CYP2W1 (cytochrome P450 family 2 subfamily W member 1)
- ST6GAL2 (ST6 beta-galactoside alpha-2,6-sialyltransferase 2)
- TFCP2L1 (transcription factor CP2 like 1)
- SLC6A14 (solute carrier family 6 member 14)
- VSNL1 (visinin like 1)
- ANKH (ANKH inorganic pyrophosphate transport regulator)
- SLC16A3 (solute carrier family 16 member 3)
- HOXD4 (homeobox D4)
- UPK1B (uroplakin 1B)
- NRXN2 (neurexin 2)
- PYY3 (peptide YY 3 (pseudogene))
- PGLYRP3 (peptidoglycan recognition protein 3)
- PEG3 (paternally expressed 3)
- TMCC3 (transmembrane and coiled-coil domain family 3)
- EDN3 (endothelin 3)
- NAALADL1 (N-acetylated alpha-linked acidic dipeptidase like 1)
- BPIFB2 (BPI fold containing family B member 2)
- HOXB13 (homeobox B13)
- GGTLC1 (gamma-glutamyltransferase light chain 1)
- PANK1 (pantothenate kinase 1)
- ABCG2 (ATP binding cassette subfamily G member 2 (JR blood group))
- CA4 (carbonic anhydrase 4)
- GLYCTK (glycerate kinase)
- B3GNT3 (UDP-GlcNAc:betaGal beta-1,3-N-acetylglucosaminyltransferase 3)
- KCNIP2 (potassium voltage-gated channel interacting protein 2)
- GNA14 (G protein subunit alpha 14)
- GGTLC3 (gamma-glutamyltransferase light chain family member 3)
- DPPA2 (developmental pluripotency associated 2)
- PADI2 (peptidyl arginine deiminase 2)
- TM4SF20 (transmembrane 4 L six family member 20)
- SLC5A3 (solute carrier family 5 member 3)
- PLCE1 (phospholipase C epsilon 1)
- TTLL6 (tubulin tyrosine ligase like 6)
- CLDN10 (claudin 10)
- SLC2A13 (solute carrier family 2 member 13)
- GPT2 (glutamic--pyruvic transaminase 2)
- HSPB1 (heat shock protein family B (small) member 1)
- ADRA1A (adrenoceptor alpha 1A)
- MAB21L4 (mab-21 like 4)
- SLC13A1 (solute carrier family 13 member 1)
- TPPP3 (tubulin polymerization promoting protein family member 3)
- CLDN8 (claudin 8)
- CA7 (carbonic anhydrase 7)
- PSAT1 (phosphoserine aminotransferase 1)
- CYP26B1 (cytochrome P450 family 26 subfamily B member 1)
- PTX3 (pentraxin 3)
- SLC52A3 (solute carrier family 52 member 3)
- MUC1 (mucin 1, cell surface associated)
- PGLYRP2 (peptidoglycan recognition protein 2)
- GGTLC2 (gamma-glutamyltransferase light chain 2)
- XPR1 (xenotropic and polytropic retrovirus receptor 1)
- GLB1L2 (galactosidase beta 1 like 2)
- DEFB1 (defensin beta 1)
- GALNT18 (polypeptide N-acetylgalactosaminyltransferase 18)
- PLEKHB1 (pleckstrin homology domain containing B1)
- BNIP5 (BCL2 interacting protein 5)
- SARDH (sarcosine dehydrogenase)
- HOXD8 (homeobox D8)
- PCK1 (phosphoenolpyruvate carboxykinase 1)
- KLHDC7A (kelch domain containing 7A)
- CYP4B1 (cytochrome P450 family 4 subfamily B member 1)
- ADGRF1 (adhesion G protein-coupled receptor F1)
- MEP1B (meprin A subunit beta)
- SLPI (secretory leukocyte peptidase inhibitor)
- RETREG1 (reticulophagy regulator 1)
- B3GALT2 (beta-1,3-galactosyltransferase 2)
- SLC28A3 (solute carrier family 28 member 3)
- AMN (amnion associated transmembrane protein)
- DPEP1 (dipeptidase 1)
- HOXA11 (homeobox A11)
- P3H2 (prolyl 3-hydroxylase 2)
- KCNE3 (potassium voltage-gated channel subfamily E regulatory subunit 3)
- SLC5A9 (solute carrier family 5 member 9)
- CYP2B6 (cytochrome P450 family 2 subfamily B member 6)
- GGT1 (gamma-glutamyltransferase 1)
- CAPN13 (calpain 13)
- DACT2 (dishevelled binding antagonist of beta catenin 2)
- SLC19A3 (solute carrier family 19 member 3)
- ANXA8 (annexin A8)
- PROC (protein C, inactivator of coagulation factors Va and VIIIa)
- FAM131C (family with sequence similarity 131 member C)
- HEPACAM2 (HEPACAM family member 2)
- MSLN (mesothelin)
- PYY (peptide YY)
- CA13 (carbonic anhydrase 13)
- ANXA8L1 (annexin A8 like 1)

Gene set: PMC5668291-41598 2017 14568 MOESM3 ESM.xls-Hce Vs Hco Down-Regulated Genes-Gene
Study: PMC5668291
